Organism: Mus musculus
Source: Gene Ontology annotations
Aspect: cellular component
Evidence codes: IMP mutant phenotype; ISO sequence orthology

Genes annotated directly (2):
- Cfap69 (cilia and flagella associated protein 69): located in, ISO PMID:30415212
- Hydin: located in, IMP PMID:18250199

GO term: axonemal central pair projection
Part of the 9+2 axoneme, that occurs in most motile cilia, consisting of the projections off of the central pair of single microtubules.
Identifier: GO:1990718
Parent terms: is a cellular anatomical structure; part of axonemal central apparatus
